# TMEM218

Organism: Homo sapiens
Source: miEAA, NPInter mature

microRNAs (47):
- hsa-miR-106a-3p
- hsa-miR-106b-3p
- hsa-miR-129-2-3p
- hsa-miR-129-5p
- hsa-miR-137-3p
- hsa-miR-140-3p
- hsa-miR-143-3p
- hsa-miR-186-3p
- hsa-miR-1909-3p
- hsa-miR-193b-3p
- hsa-miR-204-5p
- hsa-miR-20b-3p
- hsa-miR-221-3p
- hsa-miR-2278
- hsa-miR-302f
- hsa-miR-3133
- hsa-miR-3155a
- hsa-miR-3180-3p
- hsa-miR-32-3p
- hsa-miR-329-3p
- hsa-miR-335-3p
- hsa-miR-33b-3p
- hsa-miR-340-5p
- hsa-miR-362-5p
- hsa-miR-373-3p
- hsa-miR-374a-3p
- hsa-miR-4317
- hsa-miR-450b-3p
- hsa-miR-495-3p
- hsa-miR-506-3p
- hsa-miR-515-3p
- hsa-miR-519d-3p
- hsa-miR-519e-3p
- hsa-miR-520f-3p
- hsa-miR-526b-3p
- hsa-miR-548b-3p
- hsa-miR-5688
- hsa-miR-590-3p
- hsa-miR-6088
- hsa-miR-616-3p
- hsa-miR-656-3p
- hsa-miR-665
- hsa-miR-670-5p
- hsa-miR-759
- hsa-miR-764
- hsa-miR-874-3p
- hsa-miR-93-3p
